Gene list: PC(22:6(4Z,7Z,10Z,13Z,16Z,19Z)/20:4(8Z,11Z,14Z,17Z))
Species: Homo sapiens
Database: Harmonizome dataset HMDB Metabolites of Enzymes
Link: http://www.hmdb.ca/metabolites/HMDB08740
Set type: metabolite
Association: protein-metabolite associations by manual literature curation
Measurement: association by literature curation

Genes (77):
- ABCB4 (ATP binding cassette subfamily B member 4)
- APOA5 (apolipoprotein A5)
- ARFGAP1 (ARF GTPase activating protein 1)
- ATP10A (ATPase phospholipid transporting 10A (putative))
- ATP10B (ATPase phospholipid transporting 10B (putative))
- ATP10D (ATPase phospholipid transporting 10D (putative))
- ATP11A (ATPase phospholipid transporting 11A)
- ATP11B (ATPase phospholipid transporting 11B (putative))
- ATP11C (ATPase phospholipid transporting 11C (ATP11C blood group))
- ATP8A1 (ATPase phospholipid transporting 8A1)
- ATP8A2 (ATPase phospholipid transporting 8A2)
- ATP8B1 (ATPase phospholipid transporting 8B1)
- ATP8B2 (ATPase phospholipid transporting 8B2)
- ATP8B3 (ATPase phospholipid transporting 8B3)
- ATP8B4 (ATPase phospholipid transporting 8B4 (putative))
- ATP9A (ATPase phospholipid transporting 9A)
- BDH1 (3-hydroxybutyrate dehydrogenase 1)
- CEPT1 (choline/ethanolamine phosphotransferase 1)
- CHKA (choline kinase alpha)
- CHPT1 (choline phosphotransferase 1)
- CLC (Charcot-Leyden crystal galectin)
- LCAT (lecithin-cholesterol acyltransferase)
- LPCAT1 (lysophosphatidylcholine acyltransferase 1)
- LPCAT2 (lysophosphatidylcholine acyltransferase 2)
- LPCAT3 (lysophosphatidylcholine acyltransferase 3)
- LRAT (lecithin retinol acyltransferase)
- LYPLA1 (lysophospholipase 1)
- LYPLA2 (lysophospholipase 2)
- MOGAT2 (monoacylglycerol O-acyltransferase 2)
- PCTP (phosphatidylcholine transfer protein)
- PCYT1A (phosphate cytidylyltransferase 1A, choline)
- PCYT1B (phosphate cytidylyltransferase 1B, choline)
- PEBP1 (phosphatidylethanolamine binding protein 1)
- PEBP4 (phosphatidylethanolamine binding protein 4)
- PEMT (phosphatidylethanolamine N-methyltransferase)
- PITPNA (phosphatidylinositol transfer protein alpha)
- PITPNB (phosphatidylinositol transfer protein beta)
- PITPNM1 (phosphatidylinositol transfer protein membrane associated 1)
- PITPNM2 (phosphatidylinositol transfer protein membrane associated 2)
- PITPNM3 (PITPNM family member 3)
- PLA2G10 (phospholipase A2 group X)
- PLA2G12A (phospholipase A2 group XIIA)
- PLA2G12B (phospholipase A2 group XIIB)
- PLA2G15 (phospholipase A2 group XV)
- PLA2G1B (phospholipase A2 group IB)
- PLA2G2A (phospholipase A2 group IIA)
- PLA2G2C (phospholipase A2 group IIC)
- PLA2G2D (phospholipase A2 group IID)
- PLA2G2E (phospholipase A2 group IIE)
- PLA2G2F (phospholipase A2 group IIF)
- PLA2G3 (phospholipase A2 group III)
- PLA2G4A (phospholipase A2 group IVA)
- PLA2G4B (phospholipase A2 group IVB)
- PLA2G4C (phospholipase A2 group IVC)
- PLA2G4D (phospholipase A2 group IVD)
- PLA2G4E (phospholipase A2 group IVE)
- PLA2G4F (phospholipase A2 group IVF)
- PLA2G5 (phospholipase A2 group V)
- PLA2G6 (phospholipase A2 group VI)
- PLB1 (phospholipase B1)
- PLCD3 (phospholipase C delta 3)
- PLD1 (phospholipase D1)
- PLD2 (phospholipase D2)
- PLD3 (phospholipase D family member 3)
- PLD4 (phospholipase D family member 4)
- PLD6 (phospholipase D family member 6)
- PLSCR1 (phospholipid scramblase 1)
- PLSCR2 (phospholipid scramblase 2)
- PLSCR3 (phospholipid scramblase 3)
- PLSCR4 (phospholipid scramblase 4)
- PLSCR5 (phospholipid scramblase family member 5)
- PLTP (phospholipid transfer protein)
- PNPLA6 (patatin like domain 6, lysophospholipase)
- PTDSS1 (phosphatidylserine synthase 1)
- SCGB1A1 (secretoglobin family 1A member 1)
- SGMS1 (sphingomyelin synthase 1)
- SGMS2 (sphingomyelin synthase 2)
